microRNA set: Philadelphia Chromosome
Species: Homo sapiens
Database: miEAA, miRWalk Organs mature

microRNAs (1):
- hsa-miR-203a-3p
